antithrombin iii deficiency
Homo sapiens, Harmonizome dataset DISEASES Text-mining Gene-Disease Association Evidence Scores

An inherited blood coagulation disease characterized by the tendency to form clots in the veins. (Human Disease Ontology, DOID_3755)

Set type: disease
Association: gene-disease associations from automated text-mining of biomedical literature
Measurement: association by text-mining

Genes (23):
- SERPINC1 (serpin family C member 1)
- F5 (coagulation factor V)
- PROS1 (protein S)
- F2 (coagulation factor II, thrombin)
- MTHFR (methylenetetrahydrofolate reductase)
- SERPIND1 (serpin family D member 1)
- PLG (plasminogen)
- PROC (protein C, inactivator of coagulation factors Va and VIIIa)
- COX5A (cytochrome c oxidase subunit 5A)
- ASRGL1 (asparaginase and isoaspartyl peptidase 1)
- SERPINF2 (serpin family F member 2)
- F3 (coagulation factor III, tissue factor)
- F8 (coagulation factor VIII)
- NALF2 (NALCN channel auxiliary factor 2)
- F9 (coagulation factor IX)
- F7 (coagulation factor VII)
- PMM2 (phosphomannomutase 2)
- F12 (coagulation factor XII)
- PROCR (protein C receptor)
- PLAT (plasminogen activator, tissue type)
- SERPINB1 (serpin family B member 1)
- TPT1 (tumor protein, translationally-controlled 1)
- PPBP (pro-platelet basic protein)
